GO term: release of sequestered calcium ion into cytosol by endoplasmic reticulum
Species: Rattus norvegicus
Database: Gene Ontology annotations
Description: The directed movement of calcium ion from endoplasmic reticulum to cytosol.
Identifier: GO:1903514
Parent terms: is a release of sequestered calcium ion into cytosol
Child terms with annotated genes: release of sequestered calcium ion into cytosol by sarcoplasmic reticulum (8)
Aspect: biological process
Evidence codes: ISO sequence orthology; ISS sequence or structural similarity

Genes annotated directly (3):
- Itpr1 (inositol 1,4,5-trisphosphate receptor, type 1): involved in, ISS; ISO
- Faslg (Fas ligand): acts upstream of or within, ISO
- Tmem38b (transmembrane protein 38B): acts upstream of or within, ISO

Further genes annotated to more specific terms (7):
Ryr2, Nol3, Tmem38a, Trdn, Ryr1, Ccl3, Ccr5
